Organism: Homo sapiens
Source: Enrichr library Reactome 2022
Set type: genes taking part in a curated pathway
Resource: https://reactome.org/download-data

Genes (9):
- APOA4 (apolipoprotein A4)
- P4HB (prolyl 4-hydroxylase subunit beta)
- APOC2 (apolipoprotein C2)
- SAR1B (secretion associated Ras related GTPase 1B)
- APOE (apolipoprotein E)
- APOC3 (apolipoprotein C3)
- TRNP1 (TMF1 regulated nuclear protein 1)
- APOB (apolipoprotein B)
- APOA1 (apolipoprotein A1)

Gene set: Chylomicron Assembly R-HSA-8963888
